# regulation of neuron apoptotic process

Organism: Macaca mulatta
Source: Gene Ontology annotations
Aspect: biological process
Evidence codes: IBA biological aspect of ancestor; IEA electronic annotation; ISS sequence or structural similarity

Any process that modulates the occurrence or rate of cell death by apoptotic process in neurons.

Genes annotated directly (5):
- EGLN1 (egl-9 family hypoxia inducible factor 1): involved in, IBA
- EGLN2 (egl-9 family hypoxia inducible factor 2): involved in, IBA; IEA
- EGLN3 (egl-9 family hypoxia inducible factor 3): involved in, IBA
- PCSK9 (proprotein convertase subtilisin/kexin type 9): involved in, IEA; ISS
- SIGMAR1 (sigma non-opioid intracellular receptor 1): involved in, IBA; IEA

Genes annotated directly: involved in, IEA (8):
- PINK1 (PTEN induced kinase 1)
- KIF14 (kinesin family member 14)
- FAIM2 (Fas apoptotic inhibitory molecule 2)
- NAE1 (NEDD8 activating enzyme E1 subunit 1)
- BCL2 (BCL2 apoptosis regulator)
- AKT1S1 (AKT1 substrate 1)
- PARK7 (Parkinsonism associated deglycase)
- BAX (BCL2 associated X, apoptosis regulator)

Further genes annotated to more specific terms (87):
BACE1 F7FL02 PRKN TOX3 NTF3 HIF1A TMBIM4 MCL1 FGF20 IL6ST TNF CNTFR FZD9 SIX4 PPT1 CX3CL1 BDNF ISL1 SOD2 IL27RA DDIT3 NFATC4 CASP9 MDK SNX6
CNTF UNC5B KDM2B NPPC RETREG1 GPRASP3 NONO POU4F1 SEMA3E LOC114669859 AKT1 WFS1 FOXO3 MT3 GRN TYRO3 NDNF PLA2G3 EN2 NTF4 GDNF BOK EN1 IL10 CHL1
F2R ATF4 TGFB2 KDR TFAP2B CASP4 PLXND1 CASP2 PPARGC1A CCL3 CASP3 VSTM2L CASP7 CRLF1 FBXW7 VPS54 WNT1 SLC1A1 TREM2 PRNP PRKCI CASP6 CTNNB1 PYCR1 HYOU1
A0A1D5QE29 LOC708234 FOXB1 SIX1 TMBIM1 ZPR1 SOD1 NTRK1 CASP10 PAWR AGAP2 CASP5

Identifier: GO:0043523
Synonyms: regulation of apoptosis of neuronal cells; regulation of apoptosis of neurons; regulation of neuron programmed cell death; regulation of neuronal cell programmed cell death; regulation of programmed cell death of neuronal cells; regulation of programmed cell death, neurons
Parent terms: is a regulation of apoptotic process
Regulates: regulates neuron apoptotic process
Child terms with annotated genes: negative regulation of neuron apoptotic process (70); positive regulation of neuron apoptotic process (25); regulation of hippocampal neuron apoptotic process (2); regulation of oxidative stress-induced neuron intrinsic apoptotic signaling pathway (14); regulation of endoplasmic reticulum stress-induced neuron intrinsic apoptotic signaling pathway (2); regulation of motor neuron apoptotic process (3)
